Gene list: PROPICONAZOLE
Species: Homo sapiens
Database: Harmonizome dataset DGIdb Drug Targets 2026
Description: The cyclic ketal obtained by formal condensation of 1-(2,4-dichlorophenyl)-2-(1H-1,2,4-triazol-1-yl)ethanone with pentane-1,2-diol. A triazole fungicide, it is used commercially as a diastereoisomeric mixture on soft fruit (including apricots, peaches, nectarines, plums and prunes), nuts (including peanuts, pecans and almonds), mushrooms, and grasses grown for seeds. (Chemical Entities of Biological Interest Ontology, CHEBI_8489)
Link: https://dgidb.org/results?searchType=drug&searchTerms=PROPICONAZOLE
Set type: drug
Association: protein-drug associations by data aggregation and curation
Measurement: association by data aggregation

Genes (4):
- HSP90AA1 (heat shock protein 90 alpha family class A member 1)
- VDR (vitamin D receptor)
- NFE2L2 (NFE2 like bZIP transcription factor 2)
- AR (androgen receptor)
